Transcription factor: Dnmt1 (DNA methyltransferase 1)
Species: Mus musculus
Database: TransmiR v3, ChIP-seq

Level 1: binding at a predicted promoter (2):
mmu-mir-101c mmu-mir-6236
